# Multiple mitochondrial dysfunctions syndrome type 5 ORPHA:569274

Organism: Homo sapiens
Source: Enrichr library Orphanet Augmented 2021
Set type: genes associated with a disease
Resource: http://www.orphadata.org/

Genes (101):
ZFAND6, RCHY1, SELENOK, C11orf58, SKP1, MFF, DCUN1D1, GOLGA7, PPM1A, RBM18, PPP6C, MED21, COPS4, NDUFAF4, LAMTOR3, NDUFB5, POLR2M, LYRM1, UBE2W, DIMT1, ACYP2, ETFRF1, MAP1LC3B, COXFA4, CEP20,
ISCA1, ARMC8, LEPROTL1, STMP1, MTRF1L, UQCR11, MRPL50, ARLN, ZNF271P, CRIPT, DCTN6, DPH3, TMEM242, PCNP, CRBN, ZFAND1, CNOT7, COX7A2L, ZNHIT3, ARPP19, SMIM10L1, C1orf52, ACTR10, CISD2, PLA2G12A,
CGRRF1, VTI1B, SMIM8, GTF2H5, TM2D3, ISCU, LYRM7, ACOT13, ASB8, PCMT1, ANAPC16, C18orf32, MTHFD2L, UBE2V2, CDC37L1, RNF14, UFM1, CAPZA2, LIN52, FAM204A, LYRM2, FGFR1OP2, TMEM14B, EMC3, HIGD1A,
ATP5MJ, MRPS14, TBPL1, COA5, RWDD1, CGGBP1, NDUFA5, FUNDC2, KGD4, C1D, SELENOT, YIPF6, GABARAPL2, ATP6V1G1, RNF11, ACP1, MPC2, BORCS7, MOB4, SUB1, PAIP2, ZBED11, TTC33, TMEM167A, COQ10B,
CHURC1
